# hemoglobin complex (GO:0005833)

Organism: Mus musculus
Source: miEAA, GO Annotations indirect mature

microRNAs (1):
mmu-miR-122-5p
